GO term: Atg12 activating enzyme activity
Species: Xenopus tropicalis
Database: Gene Ontology annotations
Description: Catalysis of the activation of the small ubiquitin-related modifier APG12, through the formation of an ATP-dependent high-energy thiolester bond.
Identifier: GO:0019778
Parent terms: is a ubiquitin-like modifier activating enzyme activity
Aspect: molecular function
Evidence codes: IBA biological aspect of ancestor

Genes annotated directly (1):
- atg7 (autophagy related 7): enables, IBA
